Disease: Fatiguable weakness of proximal limb muscles
Species: Homo sapiens
Database: DisGeNET, all sources
UMLS: C4022583
Class: Finding

Score 0.1 to 0.3 (14):
- ACTA1 (actin alpha 1, skeletal muscle)
- CASQ1 (calsequestrin 1)
- CFL2 (cofilin 2)
- FLNC (filamin C)
- LMNA (lamin A/C)
- NEB (nebulin)
- STIM1 (stromal interaction molecule 1)
- TPM2 (tropomyosin 2)
- TPM3 (tropomyosin 3)
- KLHL41 (kelch like family member 41)
- KCNK9 (potassium two pore domain channel subfamily K member 9)
- LMOD3 (leiomodin 3)
- MYPN (myopalladin)
- ORAI1 (ORAI calcium release-activated calcium modulator 1)
